Organism: Homo sapiens
Source: Harmonizome dataset CTD Gene-Disease Associations
Set type: disease
Association: gene-disease associations by manual literature curation
Measurement: association by literature curation

Genes (49):
PQBP1, MYH6, CAT, RPSA, TKT, CYP1A1, STAT3, UGDH, JUN, ABCC3, XDH, PPARGC1A, AKR7A3, NPAS2, ADCY6, G6PC1, BDNF, GRIN1, ICAM1, GLUL, S100A8, ST13, RPA2, CALM2, PDPK1,
EDNRB, TGFB2, BACH1, CTSB, GSTM3, HMGCS1, ATF4, GRIA2, SCARB1, GSTM1, VEGFA, HSP90AA1, ITGA2, CD47, NUCLEOLIN, GRIA3, EGR1, PPP1R12A, EDN1, EGR3, VCL, TGIF1, GSTM2, PRKCA

Set: Heart Septal Defects, Atrial
Link: http://ctdbase.org/detail.go?type=disease&acc=MESH:D006344
